Organism: Homo sapiens
Source: ChEA3 tissue library, fibroblast
Content: genes co-expressed with the factor in samples of this tissue

Co-expressed genes (300):
NLRP3P1, IFNLR1, WDR17, TRIT1, DRAXIN, ICE2, MTND5P15, CCDC158, IL40, ATP1A2, ZNF583, SMIM11B, GNAL, USHBP1, MAK, SLC4A5, GOLGA6L22, GYG2, GALR1, ANOS2P, PNPLA1, ZNF518A, SHISAL2A, RP11-713H12.1, GPR143,
AC010886.2, FAAH2, CEP162, RPS3AP40, CTB-1048E9.7, DOC2B, RP11-178C3.6, C8orf74, RP11-367H5.8, OR4C5, ARHGAP8, TDP1, FCRL1, LRGUK, RP11-524O24.2, RP11-107P7.6, ZNF721, FAR2P2, ADGRG4, MCCC2, AC009120.3, RPL37P25, AIM2, CHCHD4P4, CTD-3018O17.5,
TMPRSS2, RTBDN, RP4-803A2.2, DNAAF6, RP11-668G10.2, MKNK1, MISO1, CPAMD8, GLB1L2, ZNF141, SYNE4, AC009961.2, C11orf21, TINCR, ZNG1F, MED15P9, CALN1, SEPTIN1, IL2RA, AC140076.1, PABPC1L, NFAM1, NPIPA2, PRDM5, ALG1L10P,
SSUH2, CHRNA7, RP11-40C6.2, OCLN, CLK4, SLCO4C1, ZNF681, SPATA21, CCNG1, RP11-555K12.1, TUT7, LY9, ARL4AP2, ZNF211, SULT1C4, ANKRD36BP2, BRWD3, VMAC, RIF1, CSPG4P12, TEX13C, SCML4, RP11-440D17.5, GRHL2, ARHGAP42P4,
CARF, ACACB, RP11-210N13.1, RPS6KA3, TTC6, ZNF677, FAM178B, CEP250, USP33, MLLT10, RP11-7G12.1, CCDC66, FTLP10, CTD-2060C23.1, DIP2A, RP11-262M14.2, ZBTB9, A2ML1, TMEM134, CATSPERB, GCNT2, SLCO6A1, WDR93, RPL23AP21, PUS7L,
ZNF644, GTF2IRD1P1, BLM, PCCA, PRR13P5, SANBR, AGO3, KLHL28, PUM3, NEMF, RPL7P41, AC007969.5, TMLHE, ANKLE1, CCDC138, ZKSCAN3, CA6, DENR, AMD1P4, MYO5C, OVOS2P, FGFR2, PCDH11X, SACK1F, RGL3,
RP11-313J2.1, ZBTB8A, FAM3B, TNFRSF9, CCDC122, AUTS2, RTN3P1, LUC7L, RIDA, PRKX, DNAJC7, SCAI, NXNL2, JARID2, BPTF, FAM151B, CFAP144P1, REP15, RILPL2, RP1-99E18.2, TMEM221, NPIPA3, THAP6, TPT1P6, PXYLP1,
SEPTIN12, ATCAY, DCDC1, ZBTB44, PLEKHH1, SCG3, AL355480.4, AMZ2P2, ATP6V0A2, MRPL42, DSTYK, DPH6, AC016691.2, SET, FAM133B, ACVR2B, ZNF850, AGER, ZNF716, MRPS33, LLGL2, ZNF554, DRC7, GTF2IP11, DHODH,
TERB1, WNK3, ESCO1, TMEM170A, HNF4G, NANOG, LRRC57, TMPRSS11BNL, NPM1, ZNF506, ZNF737, PPIL3, PPP1CC, FHDC1, ORC2, HYKK, GSDMA, LRG1, ZNF670-ZNF695, FNBP1L, WHAMMP2, OR52V1P, ZNF555, ZNF876P, N4BP2,
NCR1, USP44, TSSC2, ZSWIM7, LARP1B, CEPT1, B3GAT1, RBBP4, ADGRV1, N4BP2L2, PYGM, CFAP107, ZNF121, GRTP1, RP11-551L14.4, ATRX, CHCHD3, SEH1L, CCDC38, ZNF813, HNRNPH1, HPSE, PPP1R3G, PLEKHG4B, VASH2,
ZNF92, MAGI2, NLRP12, EXOSC3, MRPS17P1, KRR1, TPTEP1, RSU1P2, PANK1, PAPOLA, WDR12, UNC13C, ADGRG2, SLC44A3-AS1, ZFP42, ADCY2, RAB11FIP4, SERINC5, CTD-2206N4.4, BARX2, FSD1, EIF2S3, ILDR2, ANKRD10, CXADR,
PRPF38A, ABCD3, TIGD1, TPH2, WHAMM, PRPF39, TIA1, ZIK1P1, TGIF2, TOM1L1, TMEM91, B3GALNT2, CGNL1, S100PBP, STRBP, C6orf163, SORL1, SRP9, MSANTD3-TMEFF1, TET1, LIN28B, KRT42P, L1TD1, UBE3A, UBE2Q2P2

Transcription factor: ZNF33B (zinc finger protein 33B)
